Organism: Homo sapiens
Source: Harmonizome dataset DisGeNET Gene-Disease Associations
Set type: disease
Association: gene-disease associations curated from genetic association studies
Measurement: genetic association by data aggregation from genome-wide association and other genetic association studies

Genes (588):
ABCB11, ABCC6, ACAP1, ACE, ACHE, ACP5, ACTB, ADA, ADAR, ADCY7, ADIPOQ, ADNP, ADRB2, AGER, AGO2, AGT, AHR, AKT1, ALAD, ALB, ALG8, ALMS1, ALX4, AMN, ANGPTL3,
ANGPTL8, ANTXR2, ANXA1, ANXA2, ANXA5, APC, APOA1, APOA5, APOB, APOBR, APOC3, APOE, APP, AQP3, AQP4, AR, ARID1B, ARID5B, ARL6IP6, ARR3, ARSA, ARVCF, ATM, ATP2A2, ATP4A,
ATP5PO, ATP7B, ATP8B1, ATXN2, AVP, BAAT, BACH2, BAD, BAZ1B, BCHE, BCL2, BCL6, BDNF, BHLHE40, BMAL1, BMPR2, BRAF, BRD2, BTNL2, BUB1, BUB1B, BUB3, C12orf76, C1QTNF6, C2,
CAD, CALM1, CALM2, CALM3, CAMK4, CAMKMT, CAPZB, CASP3, CASR, CAT, CAV1, CBLB, CCN4, CD2, CD226, CD247, CD274, CD28, CD36, CD68, CD80, CDH13, CDK5R1, CDON, CEP128,
CEP57, CETP, CHD7, CLDN11, CLIP2, CLPB, CNBP, CNR1, COASY, COL1A2, COL2A1, COL4A1, COMT, COQ9, CP, CPT1C, CRH, CRIPTO, CRP, CST3, CTLA4, CTNNB1, CXADR, CXCL10, CYP19A1,
CYP2B6, DACT1, DACT2, DCAF17, DCLRE1C, DCT, DCX, DEAF1, DECR1, DIO1, DIO2, DIO3, DISP1, DKK1, DLL1, DMP1, DNAH1, DNAJC17, DNAJC19, DNAJC3, DNASE2, DNM1L, DNMT1, DPP4, DPYSL2,
DUOX2, DUOXA2, EARS2, EDARADD, EFEMP2, EFNA5, EGR1, EHMT1, EIF2AK3, ELAVL4, ELMO1, ELN, ENPP1, ENTPD1, EXOSC2, EXT2, F7, FADS2, FANCI, FASN, FBLN5, FGD2, FGF8, FGFR1, FLII,
FLT3, FLT3LG, FMNL1, FMR1, FOXE1, FOXH1, FOXI1, FOXK1, FOXP3, FSHR, FUCA1, FYN, GABRD, GAS1, GATA1, GCG, GCH1, GFAP, GH1, GHRH, GHRHR, GIP, GJA1, GLI2, GLIS3,
GLP1R, GLUL, GNAS, GNB1, GNE, GP1BB, GPC1, GPER1, GPR151, GPR161, GPT, GPX1, GRK3, GSN, GSTK1, GSTO2, GSTP1, GSTT1, GSTT2B, GTF2I, GTF2IRD1, GZMB, HAMP, HBB, HCG22,
HCN2, HECTD4, HESX1, HIPK1, HIRA, HJV, HLA-C, HLA-DQA1, HLA-DQB1, HLA-DRB1, HNF1B, HNF4A, HORMAD2, HOXD13, HPD, HSD17B3, HSD3B1, HSPB3, IFIH1, IFNG, IGF1, IGFBP1, IGFBP2, IGFBP3, IGSF1,
IL10, IL12RB2, IL17A, IL2, IL2RA, IL2RG, IL33, IL4, IL6, IL7R, INPP5B, INSR, IP6K3, IQCN, IQSEC2, IRF4, IRF5, IRF6, ISG20, ITCH, ITK, IYD, JAG1, JAK1, JMJD1C,
KARS1, KAT6B, KCNAB2, KCNE2, KCNH7, KCNJ10, KCNQ1, KCTD19, KDM5C, KEAP1, KRIT1, KRT17, KRT6A, KSR1, KYNU, L1CAM, LAMP1, LDLR, LEP, LGALS3, LHX3, LHX4, LIFR, LIG4, LIMK1,
LIPC, LPA, LPP, LRBA, LRP1, LRP4, LRPAP1, LRRC8A, MACIR, MAGEL2, MAGI3, MAP1A, MAP1B, MAP2, MAPK14, MAPK3, MARS1, MB21D2, MBL2, MCM8, MED12, MED13, MED7, METAP2, MICOS10,
MLXIPL, MME, MOK, MPDU1, MPO, MPZL2, MSTN, MT-CO1, MT-CO2, MT-CO3, MT-ND1, MT-ND3, MT-ND4, MT-ND5, MT-ND6, MT1B, MT3, MTHFR, MTTP, MYH15, MYH6, MYH7, NAA25, NCAM1, NCOA1,
NCOA2, NCOR1, NCOR2, NEFH, NEFL, NEFM, NEK6, NFATC1, NFKB1, NGF, NKX2-1, NKX2-5, NLRP1, NODAL, NOS2, NOS3, NPHS1, NR1D1, NR1I2, NR1I3, NRG1, NRGN, NUDT10, OPA1, OTOF,
PAEP, PAM, PANX1, PAX8, PCNA, PCSK1, PCSK9, PDCD1, PDE10A, PDE3B, PDE8B, PER2, PHF21A, PHIP, PHKA1, PHRF1, PIEZO1, PIK3C2A, PIK3C3, PIK3CA, PIK3CB, PIK3CD, PIK3CG, PIK3R5, PITX2,
PLA2G2A, PLEKHA1, PLIN1, PLOD1, PLOD2, PLOD3, PLVAP, PLXNC1, PMEL, PMM2, PNPLA3, PNPT1, POGZ, POLG, POLG2, POMC, PON1, POTEF, POU1F1, PPARA, PPARD, PPARG, PPARGC1A, PPIG, PRDM16,
PRKAA1, PRKAA2, PRKAB1, PRKAR1A, PRL, PROKR2, PROP1, PSMB9, PTCH1, PTEN, PTGS2, PTH, PTH1R, PTPN11, PTPN22, PTRH2, RAB20, RAB40B, RAB5B, RAB5C, RAD51B, RAG1, RAG2, RAI1, RARA,
RASGRP1, RBM45, RBP4, RELN, REN, RERE, RET, RFC2, RNASEH2A, RNASEH2B, RNASEH2C, ROBO1, RORA, RREB1, RRM2B, RSBN1L, SAA1, SALL1, SAMHD1, SBF1, SCGB3A2, SCN4A, SEC24C, SEMA3E, SERPINA7,
SGPL1, SH2B3, SH2D2A, SHBG, SHH, SIRT1, SIX3, SKI, SKIC2, SKIC3, SLC13A1, SLC16A10, SLC16A2, SLC20A1, SLC25A37, SLC25A4, SLC26A4, SLC26A5, SLC26A7, SLC2A1, SLC2A12, SLC2A3, SLC2A8, SLC30A10, SLC34A1,
SLC39A14, SLC5A5, SLC66A1, SLC9A1, SLCO1C1, SLCO6A1, SMUG1, SOD1, SOD2, SOX3, SPATA13, SPG7, SRD5A1, SRD5A3, SREBF1, SREBF2, SRY, SST, STAR, STAT1, STAT3, STAT4, STEAP3, STK25, STUB1,
SUFU, SYT1, TANGO2, TANK, TBL2, TBX1, TEF, TERT, TF, TFAM, TG, TGFB1, TGIF1, THRA, THRB, TIGIT, TIMMDC1, TMEM131, TNF, TNFRSF11B, TNFRSF14, TNFRSF1B, TNFSF4, TOMM70, TP63,
TPO, TRAM1, TRANK1, TRB, TREX1, TRH, TRHR, TRIM13, TRIM8, TRIP13, TSBP1, TSC1, TSC2, TSHB, TSHR, TTF1, TTN, TWNK, TXNRD2, TYK2, TYRP1, UBASH3A, UBE2Z, UBR1, UCP2,
UCP3, UFD1, USE1, VAV3, VEGFA, WDR11, WFS1, WNT3A, XK, XRCC4, XRCC6, ZGLP1, ZIC2

Gene list: Hypothyroidism
A deficiency of thyroid hormone. (Experimental Factor Ontology, EFO_0004705)
Link: https://www.disgenet.org/browser/0/1/0/C1321809
